Organism: Arabidopsis thaliana
Source: Gene Ontology annotations
Aspect: biological process
Evidence codes: IBA biological aspect of ancestor; IEA electronic annotation; IMP mutant phenotype; ISS sequence or structural similarity; TAS traceable author statement

Genes annotated directly (34):
- ARAD2 (Exostosin family protein): acts upstream of or within, IMP PMID:22270560
- AT3G49720 (uncharacterized protein): involved in, IMP PMID:27208234; IBA; IEA
- ATSAC1 (Phosphoinositide phosphatase family protein): acts upstream of or within, IMP PMID:15805481
- BXL1 (beta-xylosidase 1): involved in, IMP PMID:36432874
- CESA1 (cellulose synthase 1): acts upstream of or within, TAS PMID:10938350 | involved in, IEA
- CESA10 (cellulose synthase A catalytic subunit 3 UDP-forming-like protein): acts upstream of or within, TAS PMID:10938350 | involved in, IEA
- CESA4 (cellulose synthase A4): acts upstream of or within, TAS PMID:8901635 | involved in, IEA
- CESA5 (cellulose synthase 5): acts upstream of or within, TAS PMID:9165747 | involved in, IMP PMID:36432874; IEA
- CESA6 (cellulose synthase 6): acts upstream of or within, TAS PMID:9165747 | involved in, IEA
- CESA9 (cellulose synthase A9): acts upstream of or within, TAS PMID:9165747 | involved in, IEA
- CGR3 (uncharacterized protein): involved in, IMP PMID:27208234; IBA; IEA
- COBL2 (COBRA-like protein 2 precursor): acts upstream of or within, IMP PMID:25583925
- ERH3 (P-loop containing nucleoside triphosphate hydrolases superfamily protein): acts upstream of or within, IMP PMID:11283338
- EXO70A1 (exocyst subunit exo70 family protein A1): acts upstream of or within, IMP PMID:28436943
- FEI2 (Leucine-rich repeat protein kinase family protein): involved in, IMP PMID:36432874
- FRA1 (P-loop containing nucleoside triphosphate hydrolases superfamily protein): acts upstream of or within, IMP PMID:25646318
- FT1 (fucosyltransferase 1): acts upstream of or within, TAS PMID:10373113
- IRX3 (Cellulose synthase family protein): acts upstream of or within, IMP PMID:9301086 | involved in, IEA
- LEW3 (UDP-Glycosyltransferase superfamily protein): acts upstream of or within, IMP PMID:19732381
- MAP70-1 (microtubule-associated proteins 70-1): acts upstream of or within, IMP PMID:20399097
- MAP70-5 (microtubule-associated proteins 70-5): acts upstream of or within, IMP PMID:20399097
- MUR4 (NAD(P)-binding Rossmann-fold superfamily protein): acts upstream of or within, IMP PMID:9301086
- PNT1 (mannosyltransferase family protein): acts upstream of or within, IMP PMID:15772281
- RGP1 (reversibly glycosylated polypeptide 1): acts upstream of or within, TAS PMID:9207152
- RGP2 (reversibly glycosylated polypeptide 2): acts upstream of or within, IMP PMID:9301086
- RHD1 (NAD(P)-binding Rossmann-fold superfamily protein): acts upstream of or within, TAS PMID:12419184
- RHD3 (Root hair defective 3 GTP-binding protein (RHD3)): acts upstream of or within, IMP PMID:12844267
- RHS13 (root hair specific 13): acts upstream of or within, IMP PMID:28138059
- SAC9 (sacI homology domain-containing protein / WW domain-containing protein): acts upstream of or within, IMP PMID:9301086
- TPS1 (trehalose-6-phosphate synthase): acts upstream of or within, IMP PMID:16553896
- TUF (vacuolar ATP synthase subunit E1): acts upstream of or within, IMP PMID:15610355
- WRKY12 (WRKY family transcription factor): acts upstream of or within, IMP PMID:21135241
- XTH25 (xyloglucan endotransglucosylase/hydrolase 25): acts upstream of or within, ISS PMID:11673616
- XTH3 (xyloglucan endotransglucosylase/hydrolase 3): acts upstream of or within, ISS PMID:11673616

Genes annotated directly: involved in, IEA (5):
- AT1G77460 (CELLULOSE SYNTHASE INTERACTIVE 3)
- CESA2 (cellulose synthase A2)
- CEV1 (Cellulose synthase family protein)
- CSI1 (binding protein)
- IRX1 (cellulose synthase family protein)

Further genes annotated to more specific terms (145):
- GAUT14 (galacturonosyltransferase 14)
- GXMT1 (glucuronoxylan 4-O-methyltransferase-like protein (DUF579))
- AT4G24910 (glucuronoxylan 4-O-methyltransferase-like protein (DUF579))
- COBL7 (COBRA-like protein-7 precursor)
- AtkdsA1 (Aldolase-type TIM barrel family protein)
- XTH24 (xyloglucan endotransglucosylase/hydrolase 24)
- REN1 (Rho GTPase activation protein (RhoGAP) with PH domain-containing protein)
- FLA7 (FASCICLIN-like arabinoogalactan 7)
- DWF1 (cell elongation protein / DWARF1 / DIMINUTO (DIM))
- AT3G57420 (transmembrane protein, putative (DUF288))
- KOB1 (elongation defective 1 protein / ELD1 protein)
- NST1 (NAC (No Apical Meristem) domain transcriptional regulator superfamily protein)
- AT4G34660 (SH3 domain-containing protein)
- NMD3 (nonsense-mediated mRNA decay NMD3 family protein)
- CSLB02 (cellulose synthase-like B)
- RAB6A (Ras-related small GTP-binding family protein)
- RWA4 (O-acetyltransferase family protein)
- AT1G78400 (Pectin lyase-like superfamily protein)
- CSLD4 (cellulose synthase like D4)
- VAMP721 (vesicle-associated membrane protein 721)
- MYB46 (myb domain protein 46)
- FLA11 (FASCICLIN-like arabinogalactan-protein 11)
- PHIP1 (phragmoplastin interacting protein 1)
- MGP4 (Nucleotide-diphospho-sugar transferase family protein)
- TED6 (tracheary element differentiation-related 6)
- IRX12 (Laccase/Diphenol oxidase family protein)
- AT2G16385 (aspartate carbamoyltransferase)
- GATL7 (galacturonosyltransferase-like 7)
- NAC012 (NAC domain containing protein 12)
- ERF38 (ERF family protein 38)
- GAUT2 (galacturonosyltransferase-like protein)
- FRA8 (Exostosin family protein)
- CSLD2 (cellulose-synthase like D2)
- XTR6 (xyloglucan endotransglycosylase 6)
- CSLD6 (cellulose synthase-like D6)
- IRX9 (Nucleotide-diphospho-sugar transferases superfamily protein)
- IRX15 (IRREGULAR XYLEM protein (DUF579))
- IRX9-L (Nucleotide-diphospho-sugar transferases superfamily protein)
- AT3G26370 (O-fucosyltransferase family protein)
- XTH4 (xyloglucan endotransglucosylase/hydrolase 4)
- XTH21 (xyloglucan endotransglucosylase/hydrolase 21)
- ATCSLB05 (Cellulose synthase family protein)
- GUT2 (Exostosin family protein)
- XTH5 (xyloglucan endotransglucosylase/hydrolase 5)
- PGSIP3 (plant glycogenin-like starch initiation protein 3)
- AT2G18840 (Integral membrane Yip1 family protein)
- COBL8 (COBRA-like protein 8 precursor)
- GUT1 (Exostosin family protein)
- GAUT13 (galacturonosyltransferase 13)
- TBL15 (TRICHOME BIREFRINGENCE-LIKE 15)
- CSLB06 (cellulose synthase-like B6)
- MYB26 (myb domain protein 26)
- RWA3 (O-acetyltransferase family protein)
- IRX15-L (IRREGULAR XYLEM protein (DUF579))
- TSD2 (S-adenosyl-L-methionine-dependent methyltransferases superfamily protein)
- AT1G27930 (glucuronoxylan 4-O-methyltransferase-like protein (DUF579))
- RGXT1 (rhamnogalacturonan xylosyltransferase 1)
- DL1 (dynamin-like protein)
- IQD14 (IQ-domain 14)
- QUA1 (Nucleotide-diphospho-sugar transferases superfamily protein)
- PRL1 (pleiotropic regulatory locus 1)
- COBL1 (COBRA-like protein 1 precursor)
- CSLD1 (cellulose synthase-like D1)
- FLA13 (FASCICLIN-like arabinogalactan protein 13 precursor)
- XTH19 (xyloglucan endotransglucosylase/hydrolase 19)
- XTH10 (xyloglucan endotransglucosylase/hydrolase 10)
- KINESIN-13A (P-loop containing nucleoside triphosphate hydrolases superfamily protein)
- MYB52 (myb domain protein 52)
- IRX6 (COBRA-like extracellular glycosyl-phosphatidyl inositol-anchored protein family)
- CSLG1 (cellulose synthase like G1)
- AT2G36570 (Leucine-rich repeat protein kinase family protein)
- CSLD5 (cellulose synthase-like D5)
- SYP61 (syntaxin of plants 61)
- TED7 (tracheary element differentiation-related 7)
- PGSIP2 (plant glycogenin-like starch initiation protein 2)
- MSR1 (O-fucosyltransferase family protein)
- RWP1 (HXXXD-type acyl-transferase family protein)
- FLA9 (FASCICLIN-like arabinoogalactan 9)
- CSLG2 (cellulose synthase like G2)
- AT1G71690 (glucuronoxylan 4-O-methyltransferase-like protein (DUF579))
- SHV2 (COBRA-like extracellular glycosyl-phosphatidyl inositol-anchored protein family)
- CSLD3 (cellulose synthase-like D3)
- GAUT1 (galacturonosyltransferase 1)
- eEF-1Bb1 (translation elongation factor EF1B/ribosomal protein S6 family protein)
- TCH4 (Xyloglucan endotransglucosylase/hydrolase family protein)
- AT2G32580 (transmembrane protein, putative (DUF1068))
- RGXT2 (rhamnogalacturonan xylosyltransferase 2)
- GSO2 (Leucine-rich repeat transmembrane protein kinase)
- GATL6 (galacturonosyltransferase 6)
- CSLB04 (cellulose synthase-like B4)
- AT2G15440 (polysaccharide biosynthesis protein (DUF579))
- AT1G44120 (CELLULOSE SYNTHASE INTERACTIVE 2)
- GXM2 (glucuronoxylan 4-O-methyltransferase-like protein (DUF579))
- AT2G41770 (transmembrane protein, putative (DUF288))
- WAT1 (Walls Are Thin 1)
- GATL5 (galacturonosyltransferase 5)
- XTH12 (xyloglucan endotransglucosylase/hydrolase 12)
- NAC066 (NAC domain protein 66)
- NAC070 (NAC domain containing protein 70)
- XTH9 (xyloglucan endotransglucosylase/hydrolase 9)
- COBL6 (COBRA-like protein 6 precursor)
- RIC1 (ROP-interactive CRIB motif-containing protein 1)
- RIC4 (ROP-interactive CRIB motif-containing protein 4)
- AT2G28315 (Nucleotide/sugar transporter family protein)
- AT4G30260 (Integral membrane Yip1 family protein)
- COBL5 (COBRA-like protein 5 precursor)
- AT3G57280 (Transmembrane proteins 14C)
- CSLB01 (cellulose synthase-like B1)
- RGXT3 (RhamnoGalacturonan specific Xylosyltransferase 1)
- XTH13 (xyloglucan endotransglucosylase/hydrolase 13)
- AT5G19390 (Rho GTPase activation protein (RhoGAP) with PH domain-containing protein)
- TBL14 (TRICHOME BIREFRINGENCE-LIKE 14)
- FLA6 (FASCICLIN-like arabinogalactan 6)
- AT5G12150 (Rho GTPase activation protein (RhoGAP) with PH domain-containing protein)
- GSO1 (Leucine-rich repeat transmembrane protein kinase)
- TBL33 (TRICHOME BIREFRINGENCE-LIKE 33)
- XTH17 (xyloglucan endotransglucosylase/hydrolase 17)
- PGSIP1 (plant glycogenin-like starch initiation protein 1)
- XTH20 (xyloglucan endotransglucosylase/hydrolase 20)
- MOR1 (ARM repeat superfamily protein)
- SMB (NAC (No Apical Meristem) domain transcriptional regulator superfamily protein)
- IQD13 (IQ-domain 13)
- RWA1 (O-acetyltransferase family protein)
- FLA12 (FASCICLIN-like arabinogalactan-protein 12)
- MSR2 (O-fucosyltransferase family protein)
- CSLG3 (cellulose synthase like G3)
- TBL32 (TRICHOME BIREFRINGENCE-LIKE 32)
- AT1G67330 (glucuronoxylan 4-O-methyltransferase-like protein (DUF579))
- XTH15 (xyloglucan endotransglucosylase/hydrolase 15)
- AT1G76670 (Nucleotide-sugar transporter family protein)
- RWA2 (O-acetyltransferase family protein)
- ATKDSA2 (Aldolase superfamily protein)
- CSLE1 (cellulose synthase like E1)
- XTH18 (xyloglucan endotransglucosylase/hydrolase 18)
- IRX14-L (Nucleotide-diphospho-sugar transferases superfamily protein)
- SAR1
- COB (COBRA-like extracellular glycosyl-phosphatidyl inositol-anchored protein family)
- AT1G30800 (Fasciclin-like arabinogalactan family protein)
- NAC015 (NAC domain containing protein 15)
- IRX14 (Nucleotide-diphospho-sugar transferases superfamily protein)
- GXM3 (glucuronoxylan 4-O-methyltransferase-like protein (DUF579))
- XTH16 (xyloglucan endotransglucosylase/hydrolase 16)
- AT4G34600 (uncharacterized protein)
- XTH14 (xyloglucan endotransglucosylase/hydrolase 14)
- CSLB03 (cellulose synthase-like B3)

GO term: plant-type cell wall biogenesis
A cellular process that results in the biosynthesis of constituent macromolecules, assembly, and arrangement of constituent parts of a cellulose and pectin-containing cell wall. An example of this is found in Arabidopsis thaliana.
Identifier: GO:0009832
Synonyms: cellulose and pectin-containing cell wall biogenesis
Parent terms: is a cell wall biogenesis; is a plant-type cell wall organization or biogenesis
Child terms with annotated genes: plant-type primary cell wall biogenesis (28); plant-type secondary cell wall biogenesis (80); cell plate formation involved in plant-type cell wall biogenesis (9); plant-type cell wall cellulose biosynthetic process (18); cell wall pectin biosynthetic process (17); plant-type cell wall assembly (21)
